Organism: Homo sapiens
Source: Rat Genome Database disease ontology annotations
Evidence codes: EXP inferred from experiment; IAGP association of genotype and phenotype; IDA direct assay; IEP expression pattern; IMP mutant phenotype; ISO sequence orthology; ISS sequence or structural similarity

Genes annotated directly (45):
- ABCC2 (ATP binding cassette subfamily C member 2): EXP from CTD PMID:18381794
- AR (androgen receptor): EXP from CTD PMID:15902657
- BDNF (brain derived neurotrophic factor): IEP PMID:21729031
- BRD4 (bromodomain containing 4): EXP from CTD PMID:25242322
- CAV1 (caveolin 1): IAGP from ClinVar PMID:25741868
- CDSN (corneodesmosin): IAGP PMID:12754508
- COL17A1 (collagen type XVII alpha 1 chain): IAGP from ClinVar PMID:25741868
- CRH (corticotropin releasing hormone): EXP from CTD PMID:21359208
- DOK7 (docking protein 7): IAGP from ClinVar PMID:16794080; IAGP from ClinVar PMID:16917026
- DSG4 (desmoglein 4): ISO PMID:15617564
- DSP (desmoplakin): IAGP from ClinVar PMID:25741868
- ESR2 (estrogen receptor 2): susceptibility, IAGP PMID:22014031
- FAR2 (fatty acyl-CoA reductase 2): ISS from MouseDO
- FOXN1 (forkhead box N1): IAGP PMID:10206641
- HLA-B (major histocompatibility complex, class I, B): IAGP PMID:7573371
- HR (HR lysine demethylase and nuclear receptor corepressor): EXP from CTD PMID:16455232; IAGP from ClinVar PMID:25741868; IAGP PMID:9736769
- IGF1 (insulin like growth factor 1): IEP PMID:10827403; IEP PMID:24499417
- KRT71 (keratin 71): ISO PMID:20179389
- KRT9 (keratin 9): IAGP from ClinVar PMID:22262370
- MLPH (melanophilin): ISO from OMIA PMID:11887392
- MTHFR (methylenetetrahydrofolate reductase): EXP from CTD PMID:18381794
- MYO1E (myosin IE): IAGP from ClinVar PMID:28492532
- NOTCH1 (notch receptor 1): IAGP from ClinVar PMID:16025100
- OPA1 (OPA1 mitochondrial dynamin like GTPase): IAGP from ClinVar PMID:25741868
- PARP1 (poly(ADP-ribose) polymerase 1): EXP from CTD PMID:20561897
- PKP1 (plakophilin 1): IAGP from ClinVar PMID:25741868
- PLCD1 (phospholipase C delta 1): ISO PMID:12805213
- PPT1 (palmitoyl-protein thioesterase 1): IAGP from ClinVar PMID:17576681
- PRKAR1A (protein kinase cAMP-dependent type I regulatory subunit alpha): EXP from CTD PMID:29367455
- PRSS8 (serine protease 8): ISO PMID:20201958
- PSTPIP1 (proline-serine-threonine phosphatase interacting protein 1): IAGP from ClinVar PMID:28492532
- PUF60 (poly(U) binding splicing factor 60): IAGP from ClinVar PMID:25741868
- RHOA (ras homolog family member A): EXP from CTD PMID:31570889
- SRD5A2 (steroid 5 alpha-reductase 2): EXP from CTD PMID:17136762
- SUPV3L1 (Suv3 like RNA helicase): EXP from CTD PMID:19145458
- TNFAIP3 (TNF alpha induced protein 3): IAGP from ClinVar PMID:25741868
- TNFRSF10A (TNF receptor superfamily member 10a): EXP from CTD PMID:19652058
- TNXB (tenascin XB): IAGP from ClinVar PMID:25741868
- TP63 (tumor protein p63): IAGP from ClinVar PMID:10535733; IAGP from ClinVar PMID:25741868
- TPMT (thiopurine S-methyltransferase): IDA PMID:24322830
- TRPV3 (transient receptor potential cation channel subfamily V member 3): ISO PMID:16858425
- UBA2 (ubiquitin like modifier activating enzyme 2): IAGP from ClinVar PMID:25741868
- VDR (vitamin D receptor): EXP from CTD PMID:1338926; IAGP from ClinVar PMID:11564167; IMP PMID:11713240
- ZDHHC13 (zDHHC palmitoyltransferase 13): EXP from CTD PMID:20548961
- ZFP36 (ZFP36 zinc finger CCCH-type): EXP from CTD PMID:15944294

Genes annotated directly: IAGP from ClinVar (5):
- HECW2 (HECT, C2 and WW domain containing E3 ubiquitin protein ligase 2)
- SASH1 (SAM and SH3 domain containing 1)
- ARID1B (AT-rich interaction domain 1B)
- SMARCD1 (SWI/SNF related BAF chromatin remodeling complex subunit D1)
- FOXC1 (forkhead box C1)

Shown not to apply (1):
- ESR2 : no association, IAGP PMID:22509838

Further genes annotated to more specific terms (63):
- AHSG (alpha 2-HS glycoprotein)
- ALX4 (ALX homeobox 4)
- ANTXR1 (ANTXR cell adhesion molecule 1)
- ASXL3 (ASXL transcriptional regulator 3)
- ATP1A3 (ATPase Na+/K+ transporting subunit alpha 3)
- ATR (ATR checkpoint kinase)
- CCHCR1 (coiled-coil alpha-helical rod protein 1)
- CD3G (CD3 gamma subunit of T-cell receptor complex)
- CLDN1 (claudin 1)
- CNOT1 (CCR4-NOT transcription complex subunit 1)
- CTLA4 (cytotoxic T-lymphocyte associated protein 4)
- CXCL10 (C-X-C motif chemokine ligand 10)
- CXCL9 (C-X-C motif chemokine ligand 9)
- CXCR3 (C-X-C motif chemokine receptor 3)
- DCAF17 (DDB1 and CUL4 associated factor 17)
- DNMT1 (DNA methyltransferase 1)
- EDNRA (endothelin receptor type A)
- EHMT2 (euchromatic histone lysine methyltransferase 2)
- GHSR (growth hormone secretagogue receptor)
- GJA1 (gap junction protein alpha 1)
- GJB2 (gap junction protein beta 2)
- HDAC1 (histone deacetylase 1)
- HDAC2 (histone deacetylase 2)
- HDAC7 (histone deacetylase 7)
- HLA-DQA1 (major histocompatibility complex, class II, DQ alpha 1)
- HLA-DQB1 (major histocompatibility complex, class II, DQ beta 1)
- HTRA1 (HtrA serine peptidase 1)
- IKZF4 (IKAROS family zinc finger 4)
- IL18 (interleukin 18)
- IL1RN (interleukin 1 receptor antagonist)
- IL2 (interleukin 2)
- IL2RA (interleukin 2 receptor subunit alpha)
- IL4 (interleukin 4)
- KDM1A (lysine demethylase 1A)
- KDM4A (lysine demethylase 4A)
- KDM4B (lysine demethylase 4B)
- KDM4C (lysine demethylase 4C)
- KDM5A (lysine demethylase 5A)
- KRT14 (keratin 14)
- LIPH (lipase H)
- LSS (lanosterol synthase)
- MBTPS2 (membrane bound transcription factor peptidase, site 2)
- MX1 (MX dynamin like GTPase 1)
- NFKB1 (nuclear factor kappa B subunit 1)
- NOTCH4 (notch receptor 4)
- ODC1 (ornithine decarboxylase 1)
- PADI3 (peptidyl arginine deiminase 3)
- PPP1CB (protein phosphatase 1 catalytic subunit beta)
- PRDX5 (peroxiredoxin 5)
- PTPN22 (protein tyrosine phosphatase non-receptor type 22)
- RAET1L (retinoic acid early transcript 1L)
- RBM28 (RNA binding motif protein 28)
- RIN2 (Ras and Rab interactor 2)
- RNU6ATAC (RNA, U6atac small nuclear)
- SHOC2 (SHOC2 leucine rich repeat scaffold protein)
- SLC6A8 (solute carrier family 6 member 8)
- SOX18 (SRY-box transcription factor 18)
- SREBF1 (sterol regulatory element binding transcription factor 1)
- STX17 (syntaxin 17)
- TRPS1 (transcriptional repressor GATA binding 1)
- UGP2 (UDP-glucose pyrophosphorylase 2)
- ULBP3 (UL16 binding protein 3)
- ZPR1 (ZPR1 zinc finger)

Disease: alopecia
A hypotrichosis that is characterized by a loss of hair from the head or body.
Identifier: DOID:987
Synonyms: AGA1; alopecia cicatrisata; alopecia cicatrisatas; androgenetic alopecia 1; Baldness; Female Pattern Baldness
Parent terms: is a hypotrichosis; is a Anatomical Pathological Conditions
Child terms with annotated genes: alopecia universalis (3); mandibulofacial dysostosis with alopecia (1); atrichia with papular lesions (2); T-cell immunodeficiency, congenital alopecia, and nail dystrophy (1); autosomal recessive cerebral arteriopathy with subcortical infarcts and leukoencephalopathy 2 (1); alopecia-mental retardation syndrome (3); frontonasal dysplasia 2 (1); hypotrichosis 7 (1); dermatopathia pigmentosa reticularis (1); hypotrichosis-lymphedema-telangiectasia-renal defect syndrome (1); loose anagen hair syndrome (2); alopecia, neurologic defects, and endocrinopathy syndrome (1); GAPO syndrome (1); Woodhouse-Sakati syndrome (1); Urban Schosser Spohn Syndrome (1); Macrocephaly, Alopecia, Cutis Laxa, and Scoliosis (1); IFAP Syndrome (3); Cutaneous Telangiectasia and Cancer Syndrome, Familial (1); Neurodevelopmental Disorder with Alopecia and Brain Abnormalities (1); GROWTH RESTRICTION, HYPOPLASTIC KIDNEYS, ALOPECIA, AND DISTINCTIVE FACIES (1); Alopecia Congenita Keratosis Palmoplantaris (1); Central Centrifugal Cicatricial Alopecia (1); ichthyosis, leukocyte vacuoles, alopecia, and sclerosing cholangitis (1); Cancer, Alopecia, Pigment Dyscrasia, Onychodystrophy, and Keratoderma (1); alopecia areata (38)
